organic acid:sodium symporter activity
Homo sapiens, miEAA, miRPathDB GO Molecular function mature

microRNAs (3):
- hsa-miR-1255a
- hsa-miR-1255b-5p
- hsa-miR-205-5p
